Gene set: MP_MUSCLE_HYPERTONIA
Species: Mus musculus
Database: MSigDB 2026.2.Mm, Mammalian Phenotype Ontology
Description: increased muscle tension resulting in stiffness of the muscles in the resting state
Exact source: MP:0004143

Members (9):
Aspa, Clcn1, Dscam, Glra1, Glrb, Slc12a6, Slc32a1, Slc6a5, Wnt1
